GO term: response to heat
Species: Drosophila melanogaster
Database: Gene Ontology annotations
Description: Any process that results in a change in state or activity of a cell or an organism (in terms of movement, secretion, enzyme production, gene expression, etc.) as a result of a heat stimulus, a temperature stimulus above the optimal temperature for that organism.
Identifier: GO:0009408
Parent terms: is a response to stress; is a response to temperature stimulus
Child terms with annotated genes: heat acclimation (2); cellular response to heat (43)
Aspect: biological process
Evidence codes: IBA biological aspect of ancestor; IDA direct assay; IEA electronic annotation; IEP expression pattern; IMP mutant phenotype; ISS sequence or structural similarity; NAS non-traceable author statement; TAS traceable author statement

Genes annotated directly (65):
- Csas (CMP-sialic acid synthase): involved in, IMP PMID:23884937
- Hsf (Heat shock factor): involved in, TAS PMID:10766736; IMP PMID:16595740; IDA PMID:1899357
- Mnn1 (Menin 1): involved in, IMP PMID:16260610
- CG43851 (uncharacterized protein): involved in, IEA
- Hsp70Aa (Heat shock protein 70 Aa): involved in, IMP PMID:16204210
- iav (inactive): involved in, IMP PMID:12355233
- Hsp70Ba (Heat shock protein 70 Ba): involved in, IMP PMID:16204210; NAS PMID:6777045
- Mgtor (Megator): involved in, IDA PMID:12027452
- TotZ (Turandot Z): involved in, IDA PMID:11409894
- Parg (Poly(ADP-ribose) glycohydrolase): involved in, IMP PMID:19346337
- Hsp26 (Heat shock protein 26): involved in, IDA PMID:26705243; IBA; IEA
- MED16 (Mediator complex subunit 16): involved in, IMP PMID:15297616
- CG7409 (uncharacterized protein): involved in, IDA PMID:26705243; IBA; IEA
- Adar (Adenosine deaminase acting on RNA): involved in, IMP PMID:11254668
- Pgam5 (Phosphoglycerate mutase 5): involved in, IMP PMID:22347370
- Droj2 (DnaJ-like-2): involved in, IEA
- p38a (p38a MAP kinase): involved in, IMP PMID:19917724; IMP PMID:21737674; IMP PMID:22848763; IEA
- Ric (Ras-related protein interacting with calmodulin): involved in, IMP PMID:21737674
- TotX (Turandot X): involved in, IDA PMID:11409894
- Cdk9 (Cyclin-dependent kinase 9): involved in, IDA PMID:10766736
- CG14207 (uncharacterized protein): involved in, IBA; IEA
- DnaJ-60 (DnaJ-like-60): involved in, ISS
- p38b (p38b MAP kinase): involved in, IMP PMID:19917724; IEA
- TotC (Turandot C): involved in, IDA PMID:11409894
- amn (amnesiac): involved in, IMP PMID:19995327
- CG13133 (uncharacterized protein): involved in, IBA; IEA
- hep (hemipterous): involved in, IMP PMID:19627268; IMP PMID:22848763
- CIA30 (Complex I intermediate-associated protein, 30 kDa): involved in, IMP PMID:23226344
- Hsp27 (Heat shock protein 27): involved in, IDA PMID:26705243; IBA; IEA
- TotB (Turandot B): involved in, IDA PMID:11409894
- TotA (Turandot A): involved in, IDA PMID:11369236; IDA PMID:11409894
- Trap1 (Trap1): involved in, IMP PMID:25265088
- pyx (pyrexia): involved in, IMP PMID:15731759
- GstE1 (Glutathione S transferase E1): involved in, IEP PMID:16595740
- Syn (Synapsin): involved in, IMP PMID:15255973
- Hsp22 (Heat shock protein 22): involved in, IMP PMID:14734639; IDA PMID:26705243; IBA; IEA
- Mt2 (Methyltransferase 2): involved in, IMP PMID:20679393; IMP PMID:29444437
- Nf1 (Neurofibromin 1): involved in, IMP PMID:17369827
- Hsp70Bbb (Heat shock protein 70 Bbb): involved in, IMP PMID:16204210
- Hsp83 (Heat shock protein 83): involved in, IEP PMID:16595740
- rut (rutabaga): involved in, IMP PMID:17369827
- TrpA1 (Transient receptor potential cation channel A1): involved in, IDA PMID:12815418; IMP PMID:22139422
- l(2)efl (lethal (2) essential for life): involved in, IDA PMID:26705243; IBA; IEA
- DnaJ-1 (DnaJ-like-1): involved in, IEP PMID:16595740
- Hsp70Bc (Heat shock protein 70 Bc): involved in, IMP PMID:16204210; NAS PMID:6777045
- slpr (slipper): involved in, IMP PMID:22848763
- TotM (Turandot M): involved in, IDA PMID:11409894
- mth (methuselah): involved in, IMP PMID:9794765
- CG34297 (uncharacterized protein): involved in, ISS
- Hsp70Bb (Heat shock protein 70 Bb): involved in, IMP PMID:16204210; NAS PMID:6777045
- pain (painless): involved in, TAS PMID:14585595; TAS PMID:14624845; IMP PMID:19995327
- CG4461 (uncharacterized protein): involved in, IDA PMID:26705243; IBA; IEA
- CycT (Cyclin T): involved in, IDA PMID:10766736
- mir-980 (mir-980 stem loop): involved in, IMP PMID:23107381
- CG5504 (uncharacterized protein): involved in, IEA
- Hsp70Ab (Heat shock protein 70 Ab): involved in, IMP PMID:16204210; NAS PMID:6804941
- Hsp67Ba (Heat shock gene 67Ba): involved in, IDA PMID:26705243; IBA; IEA
- TotF (Turandot F): involved in, IDA PMID:11409894
- hang (hangover): involved in, IMP PMID:16094367
- bsk (basket): involved in, IMP PMID:19627268
- Hsp23 (Heat shock protein 23): involved in, IDA PMID:26705243; IBA; IEA
- loco (locomotion defects): involved in, IMP PMID:21255223
- Hrb87F (Heterogeneous nuclear ribonucleoprotein at 87F): involved in, IMP PMID:22922191
- Hsp67Bc (Heat shock gene 67Bc): involved in, IDA PMID:26705243; IBA; IEA
- TotE (Turandot E): involved in, IDA PMID:11409894

Shown not to apply (1):
Hsp60A

Further genes annotated to more specific terms (25):
Atf-2, CG14618, CG5446, DnaJ-H, Eaf, EloA, Gp93, Hpr1, Hsp60A, LUBEL, Mekk1, Nup160, Nup50, Nup98-96, Parp1, Polr2C, Sec13, Su(Tpl), tho2, thoc5, thoc6, thoc7, tipE, Trl, unc-45
